microRNA set: NONHSAG037599
Species: Homo sapiens
Database: miEAA, NPInter precursor

microRNAs (1):
- hsa-mir-320a
